Organism: Homo sapiens
Source: Harmonizome dataset HMDB Metabolites of Enzymes
Set type: metabolite
Association: protein-metabolite associations by manual literature curation
Measurement: association by literature curation

Genes (34):
- APOA1 (apolipoprotein A1)
- APOA4 (apolipoprotein A4)
- APOA5 (apolipoprotein A5)
- APOB (apolipoprotein B)
- APOC3 (apolipoprotein C3)
- APOE (apolipoprotein E)
- CD36 (CD36 molecule (CD36 blood group))
- CEL (carboxyl ester lipase)
- CES1 (carboxylesterase 1)
- CETP (cholesteryl ester transfer protein)
- CPT1A (carnitine palmitoyltransferase 1A)
- CPT1B (carnitine palmitoyltransferase 1B)
- CPT2 (carnitine palmitoyltransferase 2)
- DGAT1 (diacylglycerol O-acyltransferase 1)
- DGAT2 (diacylglycerol O-acyltransferase 2)
- LIPA (lipase A, lysosomal acid type)
- LIPC (lipase C, hepatic type)
- LIPE (lipase E, hormone sensitive type)
- LIPF (lipase F, gastric type)
- LIPG (lipase G, endothelial type)
- LPL (lipoprotein lipase)
- MGLL (monoglyceride lipase)
- MOGAT1 (monoacylglycerol O-acyltransferase 1)
- MOGAT2 (monoacylglycerol O-acyltransferase 2)
- MOGAT3 (monoacylglycerol O-acyltransferase 3)
- MTTP (microsomal triglyceride transfer protein)
- P4HB (prolyl 4-hydroxylase subunit beta)
- PLB1 (phospholipase B1)
- PNLIP (pancreatic lipase)
- PNLIPRP1 (pancreatic lipase related protein 1)
- PNLIPRP2 (pancreatic lipase related protein 2 (gene/pseudogene))
- PNPLA3 (patatin like domain 3, 1-acylglycerol-3-phosphate O-acyltransferase)
- PNPLA4 (patatin like domain 4, phospholipase and triacylglycerol lipase)
- SLC27A1 (solute carrier family 27 member 1)

Gene list: TG(22:5(7Z,10Z,13Z,16Z,19Z)/20:3n6/22:5(7Z,10Z,13Z,16Z,19Z))
Link: http://www.hmdb.ca/metabolites/HMDB55858
